Disease: early-childhood-onset neurodegeneration with retinitis pigmentosa, sensorineural hearing loss, and demyelinating peripheral neuropathy
Species: Danio rerio
Database: Alliance of Genome Resources disease annotations
Description: A neurodegenerative disease characterized by onset in early childhood of progressive walking difficulties, progressive visual impairment and blindness due to retinitis pigmentosa, sensorineural hearing loss, demyelinating peripheral neuropathy, and severely impaired intellectual development with poor or absent speech that has material basis in homozygous mutation in the KLC4 gene on chromosome 6p21.
Identifier: DOID:0070806
Synonyms: CONDRHN; NEURODEGENERATION, EARLY-CHILDHOOD-ONSET, WITH RETINITIS PIGMENTOSA, SENSORINEURAL HEARING LOSS, AND DEMYELINATING PERIPHERAL NEUROPATHY
Parent terms: is a autosomal recessive disease; is a sensorineural hearing loss; is a retinitis pigmentosa; is a neurodegenerative disease; is a neuropathy
Evidence codes: IEA electronic annotation

Associated genes (2):
- klc4 (kinesin light chain 4): implicated via orthology, IEA based on KLC4 (Hsa)
- klc1b (kinesin light chain 1b): implicated via orthology, IEA based on KLC4 (Hsa)
